Organism: Homo sapiens
Source: Harmonizome dataset GO Molecular Function Annotations 2015
Set type: molecular function

Genes (28):
ACHE APBA1 APBA2 APBA3 APBB1 APBB2 APBB3 APOA1 APOE BACE1 BCHE CD74 CLSTN1 COL25A1 CST3 DLGAP3 FBXO2 GSAP IDE ITM2B ITM2C LDLRAD3 LDLRAP1 MAPK8IP2 OLFM1
SORL1 TGFB2 TM2D1

Gene list: beta-amyloid binding
Interacting selectively and non-covalently with beta-amyloid peptide/protein and/or its precursor. (Gene Ontology, GO_0001540)
Link: http://amigo.geneontology.org/amigo/term/GO:0001540
